Organism: Homo sapiens
Source: miEAA, miRTarBase mature

microRNAs (1):
hsa-miR-26b-5p

microRNA set: TAS2R10
